# oxidoreductase activity, acting on the CH-CH group of donors, oxygen as acceptor (GO:0016634)

Organism: Caenorhabditis elegans
Source: WormEnrichr library Coexpression Predicted GO Molecular Function 2018
Set type: genes predicted for the term from their co-expression with genes already linked to it

Genes (199):
gta-1, him-4, F35C8.5, K12H4.7, ugt-65, coq-8, asp-3, C38H2.2, cest-13, nhx-9, eelo-2, ugt-44, gba-1, rhr-1, abhd-3.2, acaa-2, ugt-17, cest-1.2, ugt-21, C05C8.7, ugt-6, mppa-1, dhs-3, cpna-1, Y32F6B.1,
cpt-5, B0395.3, AC3.5, asp-5, bar-1, tufm-1, maoc-1, amt-4, acox-1.2, haf-9, acox-1.4, gon-1, mrp-3, best-14, gly-5, mct-3, gba-4, spl-1, eps-8, cpr-4, srf-3, nhx-8, acl-7, pept-3, alh-12,
ugt-16, dnpp-1, C14H10.3, mxl-3, cest-12, elo-1, ZC434.9, itr-1, nuo-5, gst-36, fard-1, haf-4, cest-2.2, alh-1, pbo-4, pcp-4, klo-1, fce-1, F56F10.1, Y47G6A.19, T16G12.1, sdha-1, gldc-1, dpyd-1, mop-25.1,
ctsa-2, ceeh-2, kcc-1, kat-1, daf-9, gcst-1, elo-6, Y32F6A.4, lev-11, C31H5.6, tdo-2, slc-36.2, anmt-2, pcp-1, asb-2, vha-6, bli-3, acox-1.6, oatr-1, aqp-8, dapk-1, fut-8, ipgm-1, fshr-1, ugt-12,
smd-1, aat-4, hmit-1.3, F09E5.3, inx-15, cpz-2, F32H5.1, aco-2, nduf-9, Y47G6A.5, mdh-1, unc-54, atad-3, ugt-58, nep-2, ctsa-3.1, vha-12, adk-1, hex-2, bcat-1, K02F3.2, inx-16, nas-37, B0303.11, elo-3,
C18B2.5, ech-5, R09F10.1, abt-4, gly-4, C45E5.1, ges-1, tba-4, acox-1.1, asp-2, prdh-1, acox-3, elo-5, vha-11, got-1.2, ads-1, kcc-2, gcp-2.1, alh-3, K02G10.5, pmt-2, glt-1, tpi-1, sma-5, dhcr-24,
cpt-2, apy-1, ptc-3, daf-22, csq-1, fat-6, Y7A5A.1, asg-2, C26B9.5, vha-4, zipt-13, pept-1, cyp-33C9, tnt-2, T04B8.5, cpr-5, ugt-48, hpd-1, gly-8, elo-2, cyp-35A2, abce-1, phy-2, exc-15, vha-5,
pgp-3, eppl-1, vha-16, ace-2, gob-1, ctsa-1.1, alh-6, haao-1, Y16B4A.2, hyl-2, nhx-2, pmt-1, zipt-2.1, trak-1, ctsa-1.2, ltah-1.2, gsnl-1, nkb-3, cept-1, ctl-2, pcp-2, mct-4, pcp-3, R07E3.1
